Organism: Xenopus laevis
Source: Gene Ontology annotations
Aspect: biological process
Evidence codes: ISS sequence or structural similarity

Genes annotated directly (1):
- cftr.L (cystic fibrosis transmembrane conductance regulator L homeolog): acts upstream of or within, ISS

GO term: cellular response to cAMP
Any process that results in a change in state or activity of a cell (in terms of movement, secretion, enzyme production, gene expression, etc.) as a result of a cAMP (cyclic AMP, adenosine 3',5'-cyclophosphate) stimulus.
Identifier: GO:0071320
Synonyms: cellular response to 3',5' cAMP; cellular response to 3',5'-cAMP; cellular response to adenosine 3',5'-cyclophosphate; cellular response to cyclic AMP
Parent terms: is a response to cAMP; is a cellular response to nitrogen compound; is a cellular response to oxygen-containing compound
